Organism: Rattus norvegicus
Source: Gene Ontology annotations
Aspect: biological process
Evidence codes: ISO sequence orthology

Genes annotated directly (1):
- Fut7 (fucosyltransferase 7): involved in, ISO

Further genes annotated to more specific terms (9):
- Adam8 (ADAM metallopeptidase domain 8)
- Cd99 (CD99 molecule (Xg blood group))
- Cd99l2 (CD99 molecule-like 2)
- Il1r1 (interleukin 1 receptor type 1)
- Mdk (midkine)
- Pawr (pro-apoptotic WT1 regulator)
- Ptger3 (prostaglandin E receptor 3)
- Ptger4 (prostaglandin E receptor 4)
- Ripor2 (RHO family interacting cell polarization regulator 2)

GO term: regulation of neutrophil extravasation
Any process that modulates the frequency, rate or extent of neutrophil extravasation.
Identifier: GO:2000389
Parent terms: is a regulation of cellular extravasation; is a regulation of neutrophil migration
Regulates: regulates neutrophil extravasation
Child terms with annotated genes: positive regulation of neutrophil extravasation (9)
